# Splat_424, allen brain

Organism: Homo sapiens
Source: Human Reference Atlas ASCT+B tables
Organ: allen brain
References: Siletti, Kimberly et al. 2022. "Transcriptomic diversity of cell types across the adult human brain." bioRxiv. https://doi.org/10.1101/2022.10.12.511898; https://doi.org/10.1101/2022.10.12.511898

Gene markers (4):
- ZBTB7C (zinc finger and BTB domain containing 7C)
- LHX6 (LIM homeobox 6)
- CYP19A1 (cytochrome P450 family 19 subfamily A member 1)
- NR2F2 (nuclear receptor subfamily 2 group F member 2)

Located in: gray matter of forebrain
